Phenotype: normal nucleocytoplasmic transport
Species: Schizosaccharomyces pombe
Database: PomBase single-locus phenotype annotations
Description: A cellular process phenotype observed in the vegetative growth phase of the life cycle in which nucleocytoplasmic tranport is normal (i.e. indistinguishable from wild type). Nucleocytoplasmic transportport is the directed movement of any substance into  or out of the nucleus; import or export of all substances or a specific substance may be affected.
Identifier: FYPO:0008138
Parent terms: is a normal cellular process during vegetative growth
Child terms with annotated genes: normal nuclear export (2); normal nuclear import (4)

Genes whose perturbation gives this phenotype (1):
- sar1 (Arf family GTPase SAR1): sar1-1 (amino_acid_mutation, Not assayed or wild type, microscopy) PMID:11839792

Further genes annotated to more specific terms (3):
sec31, vps4, pmm1
